hsa-miR-214
Homo sapiens, Harmonizome dataset TargetScan Predicted Conserved microRNA Targets

Link: http://www.targetscan.org/cgi-bin/targetscan/vert_70/targetscan.cgi?mirg=hsa-miR-214
Set type: microRNA
Association: target gene-microRNA associations predicted using conserved miRNA seed sequences
Measurement: association by computational motif search

Genes (665):
SYS1, RAPGEFL1, ZFAND3, SLC18B1, LPGAT1, ATP2A3, LEPROTL1, TGOLN2, FAM110D, RNF115, COP1, RFX7, BAZ2A, SLC8A1, KCNJ13, TMEM161B, RALGAPB, MED19, HSD17B8, ATP8A1, NAA15, HMGN3, SEC24C, QKI, RCSD1,
SDAD1, LHX6, KANSL3, SORCS1, USP24, WDR86, TPP1, CTBP1, IPO11, FBLN5, TMEM225, TMEM248, FAM20B, MOBP, DCAF10, SEMA3D, GPR85, DMXL2, PGF, CSF1, LSM12, JPH2, HDLBP, MB21D2, FNDC5,
EGFLAM, PLD2, NEO1, AFMID, TMED9, FBXO32, MEAF6, BNIP5, CLASP1, IP6K2, C3orf18, ZNF395, MTM1, UBAP2L, ASB16, CPEB1, DMWD, UBE2R2, KCNH8, KIF7, SMIM12, DOCK5, SOX8, HNRNPA3, DOCK8,
EML3, PAN2, ABLIM3, DISP2, F8, INTS2, SHFL, CYBRD1, MEF2C, SLC25A25, ZNF710, PRICKLE2, SPPL3, TFAP2C, ACLY, CHURC1, GALNT7, TBC1D10B, FGF14, CTNNB1, RAB14, GFRA1, PCLO, RAB6A, CRKL,
PTER, THRAP3, TMIE, LINGO4, ZNF641, MITF, MLLT10, TMEM33, DRP2, TANC2, DHRS4, LRRC10, PML, BCL2L11, DHRS4L2, DHRS4L1, ARHGEF3, PANK1, TENT2, PPP1R3F, RBP3, HAPSTR1, C9orf78, NFATC4, YWHAZ,
IRS2, BCAP29, SCNM1, PAX7, DBNDD2, TNFAIP8L2-SCNM1, KRTAP10-4, NHERF2, DOCK9, AMER1, SLC6A6, ZBTB20, MAP2, ING4, CD276, BCL9L, CHMP6, VRK3, ATP2C1, FAM135B, DESI1, APOBEC2, CPSF4, ARPC5L, CPA4,
PPP2CB, NRIP1, SALL1, SENP2, ZNF212, NUFIP2, NSUN4, KYAT3, KPNA3, PIM1, ASXL1, USP46, C5orf63, NAA50, MFSD6, VAV2, NBR1, PARD6B, PLA2G3, HDGF, PPTC7, NOS1, EDF1, FAM133B, SNX11,
NTN1, CD247, PRR15L, AAR2, BMP8B, CBL, COLQ, HPSE2, LTF, REEP2, CCDC149, TWF1, RPS6KA3, TAF15, CNOT2, POU2F1, PPP2R1A, SLC23A2, CHAC1, ATP2A2, MCAT, MARCHF6, RAB15, LRP2, TXLNA,
KIF21B, SRGAP3, HNRNPU, YAF2, TOMM22, BCL11A, TRIP10, GOSR2, PPDPFL, CCN4, LMOD1, LY6E, INCENP, GSK3B, RASSF5, PHF6, ARVCF, PRKAR1A, TRPS1, PPME1, ANKRD6, RIMS3, CCDC190, TNPO1, CELF1,
LRRC59, ZSWIM5, GFI1B, CRY2, TMEM150A, PHLDA3, SRD5A2, CAMSAP3, ARID3B, ERRFI1, EPG5, PSIP1, MSRB1, NDC1, LRRC38, BTAF1, LURAP1, PFKFB4, TLE3, SLIT1, MICU1, UBE2B, MTPN, VASH1, TMEM135,
RHOBTB2, VTI1A, CRACR2B, SMARCC1, UBOX5, PLAGL2, LDOC1, MICOS10-NBL1, EZH1, NBL1, CLDN6, SPIRE1, BRPF3, SLC24A4, FOXP2, MFN2, CD163, PIK3AP1, GALNT18, RAB4B, SRSF1, MAPRE1, TRIM44, ARHGAP10, GRIN1,
PPP6C, ZNF687, JAKMIP2, KLHDC3, MAPK1IP1L, CADM1, PAPPA, MAP6D1, DIAPH1, MYO18A, KRTAP4-4, IQSEC2, SLA2, MARK2, CHRM1, RETREG2, HDGFL1, CDKN1C, TMEM229B, CD320, FAM53C, CARNS1, PSMF1, UGGT1, NOTCH2,
GRAMD2B, SPTBN2, NIPSNAP1, POLR2F, FAT4, GPR6, TNFAIP8, RGMA, KIFC3, PDLIM2, SLC12A9, MIPOL1, RAB43, GCC2, FGFR1, SARM1, CACNA1I, RRP7A, CDH11, PARP16, BCDIN3D, PNPLA6, LRP1B, SORL1, NECTIN1,
SPCS2, NDRG3, MINK1, SNTB2, RAB24, PPP1R12A, ITGB8, SNCA, LINC01600, CHRD, DEK, ACAP3, NOMO2, NOMO3, NOMO1, REPIN1, GOLPH3L, SHISA6, RAB5B, GPR161, ACOX1, GATAD2B, SRPRB, HSPA12A, ADORA2A,
RAB34, NCKAP5L, ZDHHC18, RUBCN, APH1A, FGD6, PTGS2, NLE1, PLPP3, KCNC2, TRA2B, AKAP12, RC3H1, PDRG1, BACE1, KCNJ14, MMP24, SULF1, ARHGAP26, HMG20A, IGDCC3, KLK10, VASN, AHCYL1, STRN,
PPARGC1A, NMT1, ARIH2, CTSB, DCAF1, GRK2, TLE4, STAT2, ATP2B4, GRK3, HIF1AN, IRS1, USP20, PROSER1, PRR14L, KPNA1, GDNF, PELI3, TNK2, FBXO44, GPN1, POU4F1, KLC2, BAHD1, CPEB4,
PCDH1, CLDN2, USB1, EXOC3L2, WDR33, DOLPP1, POU4F2, TLK1, ASXL2, PTCH2, PLEKHG3, NCKIPSD, TAX1BP3, TGIF2, MAP4, RNF8, NUAK1, TXLNG, CAPN5, DAGLA, KMT5A, PAFAH1B2, KCNK3, ARL8A, UGGT2,
CDCA7L, SMG5, ZNF609, E2F2, ARL2, ESRRG, WDR83OS, EFCC1, ISY1-RAB43, LIMK2, RAVER1, GRB10, SCN1A, PAX8, ITCH, STAG2, ZNF217, MAST4, LIPG, PURB, FOXO4, MECOM, DLL1, ATG14, PTPRD,
SCARB1, HMGA1, DCAF5, LRP8, PIANP, CTNNBIP1, WDR82, TMEM53, BMP8A, MDGA1, CDK6, MTMR3, OPRK1, CD109, DGKZ, RAB35, NGFR, CLEC2L, TIMP2, LRATD2, RBM38, FOSB, VSTM4, SMYD5, SHOC2,
ART1, ELAPOR2, PIP4K2B, NLGN1, WDTC1, NHSL3, GLG1, SPATS2L, CREB1, TRARG1, SCN2A, MTFR1, UBE2O, SCN3A, SERINC5, HS2ST1, SLAIN2, SACK1A, BMP2, ESRRA, NECTIN4, CEP170B, DUSP15, EHD2, UBE4A,
SNX30, CHPF, VANGL2, ERCC6L2, TBC1D24, NEMP1, PARD6G, SLC4A4, ZBTB39, SYNC, IHH, PCDH7, NECTIN2, SLC25A4, AKAP13, SLC12A4, CAMTA1, IL17RD, PICK1, BCL2L2, DPYSL5, PHLPP2, RAP2B, CDK3, ZFHX3,
PPIP5K1, CTF1, KIAA0930, TFDP2, SV2B, IGSF9B, ATP8B2, CAPRIN1, YWHAH-AS1, NRARP, TMEM97, FIGN, CHD2, KMT2D, UBALD1, TUBA8, UBE2H, CREBL2, NSD1, TNFAIP3, LUZP1, CCNT2, AAK1, DUSP8, RTN2,
CHD3, ZNF512B, GNAI2, CACNB1, EEIG1, GIGYF2, GANC, PPM1A, SCN5A, LARP1, SAMD4A, KIF1B, PKD1, DIO3, ZBTB44, CDS2, STXBP4, FKBP5, PLEKHM1, POLR3A, ANKRD40, SUSD6, THAP3, GPD1, AP1S3,
CALN1, ERLIN2, TATDN2, ARHGEF12, ZIC1, DCLK1, ARHGAP31, HNRNPUL2, EXOC5, KPNA4, CIPC, ADGRL1, LRATD1, CD47, JDP2, ATRX, STX6, TRAM2, CALU, DLGAP2, ZBTB41, SEMA6A, PHC2, FIGNL2, CPD,
UHMK1, AGO1, TBL1XR1, SGCD, SRRM4, BCL11B, CAMK2D, RUNX1, RIMBP2, KLHDC10, TAOK1, KIAA1671, AGAP2, SEPSECS, CDC42SE1, PHF21A, PEG10, PTGR3, CREBZF, CBX5, SOX12, RIMS4, LRRC8C, UBN2, HTR2C,
VPS53, NDOR1, NFATC3, CTDSP2, RTL6, PRDM16, PCGF3, NPTXR, TET3, UTP25, TTC7A, KSR2, NXPH3, ZNF445, RUNX1T1, RAPGEF1, KCNJ10, BNC2, BMF, SLC30A8, ERC1, LZTS1, TSPAN9, ZNF618, STIMATE,
RNF44, SYT2, ANKRD52, XYLT1, IPO9, ABI2, INKA2, CHST3, VAPB, SEMA5A, FMNL3, KREMEN1, TRAF3, ABHD2, CBFA2T2
